Streptococcus pneumoniae CGSP14: curated Gene Ontology annotations
Source: UniProt-GOA
Evidence codes: ISS sequence or structural similarity

glycerol kinase activity (molecular function, GO:0004370)
- glpK (Glycerol kinase): enables, ISS

glycerol metabolic process (biological process, GO:0006071)
- glpK: involved in, ISS
